Organism: Homo sapiens
Source: Enrichr library Rummagene signatures
Set type: gene sets mined from supplementary tables of open-access papers
Resource: https://rummagene.com/

Labelled up (196):
ACTG1, AEBP1, ALDH1A3, ANXA1, ANXA2, ANXA2P2, ANXA5, ARHGEF26, ARID5B, C1S, C7, CAPN2, CAVIN1, CCDC80, CCL2, CCN1, CCND2, CCNL1, CCT2, CD44, CDKN1A, CEBPB, CEBPZ, CFD, CFH,
CH25H, CNN1, COL15A1, COL1A1, COL1A2, COL4A4, COL6A2, CPE, CXXC5, DAB2, DCAF13, DDX21, DDX5, DNAJA1, DOK5, DPT, DUSP1, EEF1A1, EEF1A1P5, EEF2, EFEMP1, EGR1, EIF3L, EIF4A1, ELN,
EMP1, ERRFI1, FAS, FBLN1, FBLN5, FGF7, FIBIN, FN1, FOS, FOSL1, FRZB, GADD45A, GEM, GFPT2, GLUL, GNL3, GPC3, GPNMB, GSN, GSTM1, GSTM5, GTPBP4, HAS1, HAS2, HMGA1,
HSP90AB1, HSP90AB3P, HSPA5, HSPA8, IMPDH2, ITGBL1, JUNB, KCTD12, LDHA, LGALS3, LHFPL6, LMCD1, LMNA, LOXL1, LRRC32, LUM, MAP2K3, MATN2, MCL1, MFAP4, MFGE8, MGAT4C, MGP, MICOS10-NBL1, MMP19,
MMP2, MRTO4, MSC, NABP1, NBL1, NFASC, NFATC2, NNMT, NOPCHAP1, NPM1, NTRK2, OGN, PA2G4, PCOLCE, PDGFRL, PDLIM4, PIM1, PLAUR, PLK3, PLP2, PLTP, PMP22, PODN, PTGDS, PTGER2,
RACK1, RAN, RGCC, RGS16, RPL10A, RPL12, RPL14, RPL32, RPL35A, RPL4, RPL5, RPL7, RPLP0, RPLP0P6, RPS12, RPS13, RPS15, RPS15A, RPS18, RPS19, RPS2, RPS23, RPS4X, RPS5, RPS8,
RRP1, RRS1, RSL1D1, S100A6, S1PR2, SCN7A, SDC2, SELENOP, SEMA3C, SERPINE1, SERPINF1, SFPQ, SLIT3, SMOC2, SOCS3, SOD3, SPARCL1, SPHK1, SPON1, SPON2, SPSB1, SRM, SRPX, SRSF7, SSPN,
STEAP2, TENT5A, THBS1, THY1, TIMP1, TMSB4X, TNFRSF12A, TPM2, TUBA1B, TUBB6, TWIST2, UAP1, UGDH, VASN, VCAN, VGLL3, VIM, WDR74, YBX1, YBX3, ZFP36

Gene set: PMC8121977-mmc6.xls-Up In HSC1 Vs HSC2-Gene
Study: PMC8121977
